Organism: Mus musculus
Source: miEAA, GO Annotations indirect mature

microRNAs (6):
- mmu-miR-1195
- mmu-miR-1199-5p
- mmu-miR-1954
- mmu-miR-24-3p
- mmu-miR-3089-5p
- mmu-miR-544-3p

microRNA set: renal glucose absorption (GO:0035623)
